Organism: Homo sapiens
Source: ChEA3 tissue library, hematopoietic
Content: genes co-expressed with the factor in samples of this tissue

Co-expressed genes (300):
CTC-412M14.5, ELK2BP, RP11-288H12.3, LDHAP2, PSMC1P4, YOD1, NID2, RP11-106J23.1, AL355480.4, CA15P2, OR10J7P, RP11-572F4.1, RP11-93K22.7, CT476828.1, CT476828.10, CT476828.12, CT476828.13, CT476828.14, CT476828.16, CT476828.17, CT476828.18, CT476828.19, CT476828.2, CT476828.23, CT476828.24,
CT476828.25, CT476828.3, CT476828.4, CT476828.6, CT476828.9, AC006133.7, RP11-272G22.1, OR2M7, IGHVIII-67-2, SPANXN3, USP9YP27, PRAMEF10, VN1R92P, SLC20A1P1, CYCSP8, CPXCR1, TUBB8P5, PGAM1P9, ASCL3, RABGEF1, FSHB, RP11-56P9.8, CST11, RAB28P3, CH507-9B2.9,
DUX4L8, RP11-7G12.2, DPP3P1, MTND4P31, EEF1A1P40, VN1R34P, PNLIP, PSMC1P9, RP11-12J10.3, SOX3, RP11-118M12.1, OR4D10, SSU72L4, RP13-26D14.2, MTHFR, RP11-795A2.3, ADAM3B, FAM166AP9, AQP12A, OR11K2P, RP11-305A4.5, LMAN1L, C11orf16, TAS2R2, MBD3L4,
TRBV25OR9-2, SLC9B1P3, RP11-852E15.1, DUX4L20, DUX4L22, DUX4L23, DUX4L24, SLC22A7, OR1F2P, DUX4L25, RP11-712B9.6, CRYBG2, CYP2A7, RP11-275N1.3, ZNF726, CH507-236L23.5, CLUHP5, PLK5, RP11-798K23.3, RP11-81M19.3, H2AB3, HNRNPCP9, DBX2, RP11-360D2.2, MTCYBP31,
AQP5, RP11-64D22.5, YBX1P5, ORAI2, OR2AG2, RP11-102D18.1, C2CD4D, TAS2R20, GMPSP1, TEKTIP1, RP11-96L14.8, EIF1P6, MTCO1P20, RP11-809H16.3, PPATP2, ZNF658, C18orf63, RP11-137L10.5, MTND5P18, MBD3L3, SLTM, CEACAMP5, TRIM51DP, RP11-108A14.2, RP11-268I9.1,
FNDC9, RPL5P11, CTC-303L1.1, OR4U1P, ZNF577, ZDBF2, HNRNPDLP4, RP11-433P17.1, CRHR1, BNIP3P39, OR10H3, AC007742.3, ELOCP26, RP11-62H7.3, RPL12P36, AP000357.4, MBD5, ANGEL1, CICP11, RP11-1E1.2, CLEC9A, RP11-707M1.7, RP11-5N11.1, AQP12B, RP11-506H20.2,
OR7E129P, HM190170.1, ASS1P2, RP11-404F10.6, CEBPG, LRR1, NSFP1, RP11-572M11.2, RP3-453I5.2, RP11-325E14.5, PCBP3, VN1R25P, MAPK8, RPS2P25, ZPBP, SPTLC1P3, TRIM64DP, VN1R37P, CTD-2355J17.2, NF1P12, DBIP1, RP1-232L24.1, PAXIP1, AC022153.1, RP11-294C11.3,
RPL7L1P3, RP11-68L18.2, SPIN3, SCML2P1, PDZD11, RP11-748L13.7, RP11-441M10.1, RPL21P134, RP11-520H14.1, ANHX, RNF7, SDR9C7, AC092638.1, RPL7P32, INMT-MINDY4, ALG5, USP32P3, TSSK3, AC084219.2, RPL36AP35, PCDHB3, HDHD3, PIGK, RPL5P4, COA5,
HNRNPA1P28, RHOT1P1, ARSB, ELOCP22, TRIP11, VN1R40P, TCF7L2, HMGCS2, CTB-158E9.2, TMEM202, IFNA13, ABC8-43014700C16.1, CSMD1, UHRF2, ATP8A1, EBLN1, NFRKB, RP11-792A8.1, PHKA1P1, SINHCAFP2, USP48, AC009302.2, MYNN, PRSS38, OR7E128P,
LINC00328-2P, TMEM139, HSPA8P18, HYDIN2, HOXD3, RP11-101E3.5, RP11-395C3.1, FBXO36P1, OR2X1P, RP11-570J4.1, CLK3P2, ZNF850, APPBP2, RP1-290I10.2, KARS1P1, ARID2, RP11-241I20.5, PTMAP1, PRIM2, HAL, ARIH1, AC254995.1, RP11-632K20.6, RP11-621H8.1, AC073135.7,
SEPTIN14P13, SEPTIN14P3, SEPT14P9, CYP2A6, LETM1P2, FAM27D1, RP5-867C24.1, TBC1D3G, NT5C1B, ARHGEF39, CTC-571O20.1, NDUFB3, TUBGCP2, CDCA4P1, RP1-96H9.5, IL6STP1, TBC1D3H, RP11-384A12.1, ELMOD2, ZNF840P, DDX11L16, EED, LCORL, SOAT2, CH17-60O17.6,
RP11-723O4.3, RPL9P30, FBXO3, COG7, RP11-360D2.1, OR7E23P, OR2AG1, PABPC1P12, HMGN1P20, NCBP3, RP11-55J15.2, AC083873.4, MKLN1, TTC17, POU6F2, CDY5P, CDY9P, SLC38A11, TNFRSF25, RP11-332E4.1, SRD5A3, CSNK1G1, TSPY14P, CTD-3145H4.1, ZNF730

Transcription factor: ZNF518A (zinc finger protein 518A)
